EPHB3 (EPH receptor B3)
Homo sapiens, KEA3, STRING.bind library

Content: physical partners from STRING

Interacting proteins (51):
A1BG-AS1, AFDN, AP2A1, AP2A2, AP2B1, AP2M1, AP2S1, ARHGEF7, BIRC6, CASK, CDC42, CLTA, CLTB, CLTC, CLTCL1, DLG5, DNM1, EFNA1, EFNA2, EFNA3, EFNA4, EFNA5, EFNB1, EFNB2, EFNB3,
EPHA1, EPHB4, FYN, GIT1, GRAP, GRAP2, GRAPL, GRB2, GRID2IP, GRIN1, IGDCC3, LNX1, MAGI3, NCK2, NUMB, NUMBL, PAK1, PAK2, PAK3, PATJ, PDZD2, RAC1, RAC2, RAC3, SDCBP,
SGK3
